# ANAC087 (AT5G18270)

Organism: Arabidopsis thaliana
Source: AGRIS AtRegNet

DAP-seq targets, PMID 27203113 (2084):
DIN9, NAC047, PRN, AT1G32160, AT5G45120, SEF, ABCG2, AT1G24430, AT4G32960, AT1G23950, AT3G47030, AT4G09100, AT2G37910, AT2G35470, AT2G01020, QWRF4, AT5G26717, AT1G58040, AT3G11500, AT2G43230, EXO70H5, SHB1, AT1G68280, AT2G26030, AT1G34520,
AT3G20220, AT3G44400, AT1G15850, TUB8, EGY2, IDD5, AT1G78010, AT2G03000, AT3G44970, MYB19, AT5G53110, AT5G24820, SYP125, AT2G11190, AT5G59110, CYP76C1, AT5G66220, AT3G14710, AT3G19800, BAM6, AT4G31620, AT4G19360, CIPK7, AT3G58210, AT1G16515,
MBD7, SULTR1;3, AT5G62730, CAD9, AT2G36700, CLPP3, IQD19, LCR76, AT1G10640, AT3G01190, AT3G42800, MBD9, MYB96, AT3G50270, AT4G31680, NAP12, AT2G19920, AT1G55880, AT3G52320, AT1G13640, AT5G24879, AT5G05320, LEC2, GGPS3, AT1G33930,
LCR49, CLE4, AtSPO22, AT3G05130, AT4G00560, BPM1, CHX27, AT1G56030, AT2G23450, AT1G42980, ACR8, AT4G33080, RKL1, AT1G73340, CKX2, AT1G62170, AT3G59260, AT1G68526, TGA10, AT4G06494, DBR1, AT5G44660, AT1G48980, C4H, AT2G18860,
AT2G16230, AT3G46710, CYP714A2, MKK7, AT2G03610, AT3G58020, AT4G22545, AT3G51090, ZF2, EMB2758, AT2G24700, AGL82, AT2G08986, CHX9, AT5G44690, SYP31, AT2G29930, AT1G50870, AT1G76940, AT5G15120, AT5G44630, AT3G16350, AT3G60750, PFN2, AT4G22265,
HSFA6A, PTAC16, AT5G03795, ABCA4, AT5G61120, GATA4, CLPP4, AT4G15040, AT1G36220, COL5, TT10, PLDALPHA3, AT1G60783, AT3G53490, ROPGEF4, AT2G05060, AT5G62065, AT3G51760, SEOa, AT1G69572, CLL1, AT3G53940, AT3G12420, MIOX4, AT1G23200,
SHP1, HEMA2, AT3G50280, AT3G26010, AT3G01085, WAK4, AT3G16660, AT3G09330, AT1G32250, RLP22, AT4G31330, GLTP1, AT4G20820, PAP1, MYB98, AT4G22066, CYP94D1, AT3G58820, AT2G46170, ARA7, G6PD5, 4CL5, AT3G29725, AT5G49525, AT5G57345,
CHX14, AT1G55430, AGP1, PTR5, CYP711A1, NRT1.6, PORA, p24delta5, AT3G28420, AT1G28700, AT2G16380, CRD1, NDB3, AT1G30282, CNGC16, IOS1, ABCG11, ABCC12, AT5G47150, AT1G31450, AT5G53635, BG3, CYP72A7, iqd32, CAD5,
ZF14, AT5G61620, BCS1, AT4G01230, AT4G19460, AT3G05220, MYB112, VIP1, UMAMIT29, AT1G11520, VEL2, AT3G19508, AT5G38610, AT5G58660, AT3G14855, CYP707A1, DGR1, AT1G21350, AT3G45760, AT4G10860, RBCS1A, PHO1;H1, AT1G62290, PAP14, AT3G60710,
AT3G60110, NAC053, AT1G29140, OFP17, AT5G36270, AT5G23180, AT5G37430, PERK14, AT1G51410, AT1G08040, ACS5, AT3G11280, AT4G14060, AT1G50280, ORP3B, AT4G16640, AT1G05020, AT5G38130, AT4G10507, AT4G06565, AT4G16050, AT1G70550, AT5G23970, AT4G11730, ABCG23,
AT2G20350, AT3G61680, AT1G61420, AT2G19220, MIR169b, AT4G31080, HTA7, AT4G29030, AT4G31630, AT2G17740, AT1G12244, HMT-1, NMT1, SWEET2, WRKY75, CER2, DEG3, CDG1, AT1G05700, MBD3, CHX2, UF3GT, AGO7, AT1G27930, PSAG,
AT1G19160, AT1G53550, AT1G53430, AT5G44360, CYP81G1, MYB26, AT5G60720, AT4G17670, ZIP3, AT5G14980, CYP94B1, ABCC5, RFL1, AT3G03405, ACS7, AT3G30714, AT1G27050, AT2G16760, AT5G19870, ALDH3F1, GLK2, CAX4, CRK37, AT5G49350, AT3G50295,
AT1G77660, AT5G56390, ROPGEF10, AT5G22310, LBD38, U6-29, ACT4, AT1G14780, AT1G05990, AT3G32040, AT4G33860, PAP6, AT1G29100, AT4G26770, GAE5, AT5G52690, SQE3, AT1G55604, AT1G30320, AT5G17580, AAE12, AT1G65170, TIM17-1, BAG2, UGT71C2,
AT5G51320, AT5G39470, GH9C3, AT3G63290, UGT84A4, AT1G49610, AT4G21650, AT2G42180, AT1G51860, AT3G60972, AT1G22570, AT1G49450, AT4G14368, HIPP21, AT5G22180, AT1G67340, AT1G73610, AT4G36770, ABCC10, BPS3, AT1G20360, AT4G15970, AT5G59100, AT4G35025, FAB1B,
AT3G46800, AT1G63220, IRX3, AT5G35926, AT1G31430, AT1G28323, LBD29, AT3G22410, ACS11, WRKY6, AT4G07720, AT1G60520, AT5G65300, PMSR4, ORP1A, CRP4, KCS19, SUP, EXPA10, AT4G24140, AT3G47660, AT1G51790, AT1G10340, PUB12, APT5,
MYB17, CYP96A10, p24beta2, AT2G29280, MCA2, MYB72, AT5G67540, AT5G24940, XIP1, AT1G48250, PERK7, AT5G16280, AT5G22730, EDA5, MYB68, AT4G29310, AT4G10530, AT5G61570, AT2G15760, AT5G54210, YUC10, CYP96A15, GSO1, ABCA7, AT2G26750,
AT1G75550, IBR1, NIK2, MAP2B, CRK18, AT3G43750, AT3G43710, AT1G61440, AT5G52355, AT1G52190, SVL5, AT3G07150, RLM1, AT1G21220, SAUR19, FTIP1, CLE9, OPR2, AT1G25240, AT1G76290, AT5G54145, AT3G02750, AT1G73760, AT1G45545, AT1G25300,
APK2A, NLA, AGL86, AT3G05350, AGF1, MDP40, MBF1C, AT5G26150, AT1G49975, GATL10, RIC5, AT3G10540, AT1G17270, BRL2, AT2G17000, AT1G34500, AT5G62627, AT3G49070, AT5G06270, AT4G14280, AT2G19210, AT3G48209, AT1G78720, AT4G23540, PP2-B2,
WOX10, AT1G30250, AT2G07687, AT5G52420, AT5G54400, RTFL15, IKU2, ICK1, ABCG29, AT5G57070, LPR2, AT1G73850, FUR1, scpl33, AT4G00870, AT1G07190, AT1G76250, AT5G28310, AT1G67855, hemf2, AT5G06470, BAM3, AT3G21040, AT5G37140, NAC3,
AT2G17170, AT3G23460, AT5G27140, RHS12, AT3G08670, AT3G28610, RK3, AT3G28560, SDG21, AT5G15190, AT5G25420, AT5G14020, AP4.3A, MP, WVD2, GOA, GSTU5, AT4G25580, scpl36, AT5G02090, PHT1;4, AT2G42900, AT1G70020, AT2G04480, NAC045,
AT2G40130, AT4G19450, GALS3, RLP50, NBP35, PDK1, AME3, AT5G53680, MYB16, AT1G62690, TPPG, AT3G27860, AT2G07213, AT1G34340, AT3G50300, AT1G05770, AT2G29040, LACS2, AT5G14602, AT1G21010, GLR2.9, BLH4, AT2G35380, AT4G34480, GDI,
PDF1.5, AT1G72460, HXK1, AT4G39140, GH9B16, AT2G01920, AT2G39110, AT2G26490, AT5G64790, AT5G63710, AGL95, AT5G44345, AT5G48710, AT5G59190, AT2G28270, AT5G52480, GATA23, AT1G72620, GSTU14, CHX12, AT3G58877, AT3G43180, AT5G04690, NUC, PTEN1,
AT4G10540, RD19, AT3G12130, AT1G11440, AT2G15325, AT3G57950, UGT76C1, AT4G35670, ABCG18, AT1G61575, AT5G50290, AT5G14990, PNG1, AT5G38870, AT3G24230, AT1G53330, GDU3, AT5G18850, EC1.3, QWRF2, AT5G53570, AT3G24490, G3Pp3, AT2G34030, MIR822,
AT4G32510, AT2G47200, AT1G53705, AT5G42930, CRF9, ABCG38, AT5G58750, AT4G09450, AT5G44375, AT5G54010, WSD1, AT3G51360, AT5G37450, Hrd1A, AT1G24212, AT3G48346, AT2G46850, AT1G69580, AT1G01453, AT2G18330, AT1G29720, LHT7, AT3G47940, AT4G10360, CRK38,
AT1G53543, AT3G51670, AT2G18140, XIC, AT1G47730, SBT4.12, FH3, UMAMIT34, AT1G54230, AT2G30560, AT3G09162, AT1G69160, ARR4, LCR11, VPS28-1, YUC9, AT4G33980, AT1G69030, AT5G20700, AT2G17477, AIG1, AT4G26095, AT3G25600, AT4G05494, HKL3,
ATG8H, AT1G20740, AT1G21975, MEB2, CYP712A2, AT3G59640, AT5G13940, AT2G44830, AT3G42886, ChiC, AT1G66130, SK21, AT1G29475, UMAMIT24, AT3G23770, NDA2, CBL7, AT5G64190, AT5G11840, AT5G60060, ABCA2, AT1G14160, AT3G45850, AT2G19825, AT3G15350,
AT5G67550, PTAC13, AT2G41473, AT2G42520, AT1G30925, AT5G10110, AT5G54300, AT3G47050, GLIP6, AT1G58120, AT5G37490, ATBETAFRUCT4, AT4G09120, AT4G10060, AT3G45810, AT2G01010, TPR12, YSL1, TRM28, AT4G32785, AT2G34820, AT5G60530, AT2G42460, SEP4, NRPE3B,
3BETAHSD/D1, AT2G45910, XYL4, PAP28, AT1G53820, PR4, ALS3, AT4G08610, AT1G35420, AT2G28580, AT5G66260, AT5G24450, AT1G06890, AT1G16905, AT3G07620, DSEL, IAA18, AT5G41800, CYP86C1, PMAT2, AT1G53541, AT5G38270, EXO70H3, AT5G43520, CRK36,
SUE4, AT1G48400, NHX6, AT2G27980, GEA6, AT5G42850, AT4G09300, NIT2, PUM14, AT5G07600, AT1G51900, AT5G61710, AT5G26250, CSLG2, AT4G10070, D6PK, AT5G43560, AT5G16920, AT5G46510, AT5G17590, VSR7, SERAT1;1, AT4G22592, AT5G31770, FRB1,
AT2G04050, AT5G60090, CLPB2, AT2G13623, PAL3, ROPGEF13, AT1G27710, AT5G14700, UGT74E2, TTL2, AT5G38710, AIRP1, AT4G28100, AT1G02470, AT5G33370, AT2G37660, DES-1-LIKE, CWINV5, AT5G37220, AT5G62150, CLE10, AT1G63100, FNR1, AT1G22160, AT1G30910,
EDA6, AT1G03620, AT3G06280, ABCD1, RALFL33, AT3G14760, AT5G58412, LAC3, AT5G64110, AGL94, PUB23, AT1G26620, AT4G32760, AT5G38100, AT3G57710, YLS5, AT5G46105, B120, AT5G43420, WIH3, AT2G29430, AT5G05180, AT4G22900, AT1G46840, GGT3,
AT5G37160, THH1, AT3G10912, AT1G31093, PDE337, PETE1, AT1G14240, AT5MAT, AT5G04000, AT4G19730, CSLD4, AT4G04410, AT1G49900, AT3G31460, AT4G36610, AT1G48070, AT5G47060, AT5G41310, NIC3, SKIP1, AT4G00467, AT2G33300, TK1b, AT1G21140, AT1G78820,
AT5G56850, AT3G23360, AT3G60560, AT2G07811, INO80, GAD5, AT5G18450, AT2G42480, AT5G52890, PPH, AT5G52882, AT4G28740, IAGLU, AT5G25430, AT3G24460, AT1G20520, AT5G11140, PTL, AT3G16851, AT1G09390, APX3, MES9, SAL2, AT5G33441, AT3G60270,
AT3G33055, STY2, AT1G29715, AT5G54585, AT1G49390, FHY1, ACS9, AAE17, AT2G22795, MLO9, CYP81D11, AT5G54240, AT4G30030, AT4G39670, AT3G46070, ABCA8, AT4G05265, AT5G53420, AT4G08740, AT1G73480, AT3G51410, UMAMIT45, PETC, LATE, AT1G66990,
AT5G15570, AT4G20080, AT3G25290, AT5G43590, AT3G14452, AT5G37200, AT4G25940, AT3G21791, BGLU47, AT5G05050, AR781, RLP55, AT5G24890, AT5G66080, AT5G11620, TIP4;1, AT4G38540, PYE, AUX1, AT3G30841, AT2G44380, AT3G24250, AT4G10820, XTH21, RR22,
AT1G70380, MIOX2, AT2G03200, BLH11, AT2G28490, AT2G32140, AT1G36240, AT5G08270, AT1G28260, HMG2, MT1C, AT3G28193, RBP1, CSY1, AT5G54130, AT5G03435, AT4G11700, AT1G16950, ERL1, GL2, HIR2, CHX25, AT5G42050, SAP7, P5CS2,
AT5G16090, PDAT, HDG7, CRK32, AT1G52370, PRK5, AT3G14060, AT1G11070, AT2G42550, AT1G59453, AMY1, TT12, AT1G07850, AT5G25440, AT2G31550, AT1G50070, ATCHX1, AT5G54200, BZIP49, PAP25, AT4G22120, CYP38, AT5G67640, CRF11, AT1G43666,
AT1G80530, AT3G54800, CLPR4, SBP3, CAD1, AT3G53930, AT4G37705, NUDT10, AT1G68620, AT5G45085, FLA21, ERO1, APS2, CDEF1, AT5G12300, CYP96A4, AT4G00780, AT4G33150, AT4G06700, AT3G18773, AT5G47530, ERF3, RLP49, AT1G60370, AT3G59240,
CAX6, AT4G30050, sks8, AT4G11300, AT3G05150, AT3G53065, AT4G33810, AT5G13380, NAPRT2, AT3G18670, AT3G49305, AT4G09870, AT5G58830, SVB, AT2G34000, AT1G53625, AT3G05460, BIM2, AT5G17720, AT5G37442, RWA1, AT1G61060, AT2G22650, SRF5, AT3G15960,
MYB39, AT1G76800, AT2G44370, AT3G04200, AGT, AT3G57840, CRK40, SOS3, A/N-InvF, KPL, AT3G28570, UMAMIT20, AT2G16960, AT1G61050, AT1G52490, AT1G69860, AT1G66450, AT1G20920, PGSIP4, CYP86C2, KLCR2, AT2G34610, AT3G06880, ABCA3, ABAP1,
AT5G36125, AT1G33320, AT2G41170, AT2G34380, AT5G40040, AT1G62305, AT1G14260, CCD8, NdhT, OPT8, AT5G37650, ABCG19, scpl10, AT5G38386, AT1G03010, DLAH, AT2G24130, AT3G45790, PRK3, AT2G32050, AT1G21529, AT1G80960, GSTF7, AT5G45850, WAG1,
AT1G33530, AT2G34360, AT4G35160, AT1G43020, AT3G17845, IAA9, AT5G46530, AT5G10340, GGT2, DOF6, AT3G10470, AT1G63170, AT2G16668, ATPXG2, ABCG4, AT1G05675, AT5G55056, AT1G64065, AT2G34020, NEK4, AT1G34470, AT1G66820, AT1G76892, AT2G45840, UCN,
AT1G19530, AT5G01250, CYP78A5, PMT6, UGT76D1, ANAC087, CP1, LARP6c, AT1G52560, AT4G00300, AGP27, AT3G51130, AT2G16586, AT2G26450, AT1G31300, AT1G26773, AT5G39000, AT4G11690, LCR54, AT3G17110, CPL2, AT3G05545, AT3G61290, BZIP25, CYP81D4,
PIN1, AT3G46170, AT2G16310, AT2G43120, MIPS1, NAC083, AT2G01023, MEE66, AT3G13010, CYP71B20, AT1G69840, AT4G15740, LOX6, AT4G01150, GATB, AT3G01880, AT4G20800, STP6, EXO70A2, NAC048, AT1G13310, GILP, ABCE3, AT1G49750, AT1G28650,
AT4G36390, AT5G13810, PAP7, AT1G60160, AT3G14360, AT3G28780, AT1G80150, BME3, AT4G12520, AT1G55550, MYB85, AT4G32930, AT5G28637, AT3G05327, AT4G01000, AT1G48598, AT2G14535, AT5G14890, PDLP4, AT4G08871, AT3G12850, ROPGEF9, AT2G23400, AT1G19540, CDC25,
AT1G26420, AT5G37320, AT3G58250, AT1G28040, PP2-B11, AT3G45577, PLA2A, AT4G00872, AT4G15430, AT5G26146, AT3G21781, MYB74, AT4G21970, AT4G33890, NFU3, AT3G54100, ARI12, ARAB-1, AT5G51500, AT4G08098, AT3G10910, AT3G05770, AT4G14530, AT4G32230, TRE1,
AT1G36500, AT1G57610, AT1G62320, PMZ, AT1G02670, AT3G51190, AT4G02320, AT1G50050, PRA1.F1, AT4G15610, AT2G33420, AT5G58820, YSL2, PHOT1, AT1G54890, AT2G35430, AT4G30872, AT2G35945, AT1G08890, AT1G38185, CCL, AT1G77095, HT1, AT2G45750, PDF2,
AT2G07716, NPH3, LOX5, AT5G27510, AT5G25320, ATPP2-B3, CHX6A, AT3G46990, GATA19, NAC001, RK2, ZFN2, AT1G61880, AT4G20860, AT4G18930, AGL83, AT3G56080, AT1G08125, UGT74F1, sks14, RCAR1, AT1G66830, AT2G42990, 5PTase12, ACS4,
AT4G36790, AT3G59170, GSO2, AT3G23420, AT1G08790, XTH24, AT3G26140, AT1G63530, AT1G78990, ABCG16, PERK11, AT3G13686, AT2G37150, AT2G28590, MC8, TAF11, MLO13, BZO1, AT1G27170, AT4G37420, AT5G44894, BIP3, AT1G53930, AT1G30050, ERF104,
AT4G19740, AT1G67856, AT2G46140, AT5G24790, AT3G19615, LTL1, AT1G28685, AT1G26390, AT2G18721, AT5G24570, BT4, AT3G15770, AT5G13181, AT2G22890, ARI6, CDKC;1, WRKY36, AT1G61600, SK13, AT2G29620, HB2, AT2G44230, AT5G26100, CYSA, AT5G16410,
BRH1, CYP71B37, EC1.4, AT1G23390, AT1G32700, AT4G29450, TIR1, PHT3;2, BXL2, AT1G29020, MEE16, AT4G02090, PPDK, AT1G02540, TUA4, AT3G06390, AT1G78940, AT4G39020, DMR6, AT3G44960, AT4G03290, AT2G14550, AT1G62870, AT3G42810, AT1G11803,
AT3G21338, FH4, AT4G11910, ACS2, AT2G04540, BGLU7, CYP71B10, AT1G80831, AT4G26470, AT4G05260, CSLB01, AT3G11385, AT1G69910, AT2G44930, AT2G44255, AT4G24170, AT1G03365, NAC007, ARF6, RIP4, UGD2, PRXCB, TMN6, AT1G18960, AT2G02900,
AT4G30260, ABCG13, ATCSLA15, AT5G65130, AT1G29660, AT4G26830, AT4G34380, AT3G60328, HR4, AT2G07550, CEN2, AT2G28770, AT3G53840, AT3G55890, AT4G35360, PGP10, DCL4, AT2G28780, AT2G36690, Rap2.6L, CIPK17, DUF 10, ARAD2, AT4G00840, AT2G01275,
AT3G56600, FBA2, RFC1, CYP83B1, AT2G30310, Cand8, AT4G19910, AT2G29870, AT3G53550, AT4G31020, AT3G62380, AT4G16200, AT3G15720, AT4G01380, SCL14, NRT2.2, AT2G38410, AT3G62260, AT4G36430, AT1G32910, OFP7, CVL1, ATDUF1, NIP1;2, RAN1,
AT4G28780, cwINV6, PAB1, AT5G33285, AT2G21300, CYP76C2, AT1G30830, ABCB17, AT3G05620, CYP71B33, AT3G03880, SUS3, MES17, NAC096, CRK41, RHS17, AT4G31240, WAG2, AT4G27570, AT2G43745, OCT5, CYP708A1, AT3G15330, CKI1, GlcNAc1pUT1,
ARD3, AT3G04330, AT3G33058, AT1G53660, AT2G43460, bHLH39, NSH3, WOX14, AOX1B, PSBO2, AT5G27230, PP2-A8, AT1G35350, AT3G01410, FLS3, AT2G24800, OCT1, AT5G45990, Cand2, HDG4, KUP10, AT3G18900, AT4G30400, MKK10, AT3G16510,
AT5G18130, AT5G39863, AT1G52210, AT4G37180, MIR397a, SNL2, AT3G05640, AT2G44390, AT1G76010, CYCA3;3, AT5G48130, AT3G45390, AT3G04350, AT1G80540, TAT7, AT5G01090, AT1G63950, CKL13, AT5G51920, AT5G61750, AT1G66210, AT5G38250, ASE3, AT4G32440, IP5PII,
AT3G54802, AT4G00750, UMAMIT8, AT1G52660, AT3G50900, AT4G17470, AT4G19720, QPT, MGL, HO4, AT1G31720, AT1G26640, AT5G04780, AT2G19910, AT1G32390, BAM2, bHLH071, AT1G68220, AT3G23510, AT2G45300, NAC057, PSD3, AT3G06220, AT2G29010, FEZ,
AT5G19170, AT1G26410, WRKY61, AT3G26460, WAK3, AT1G20790, AT5G31821, AT4G09455, HRS1, AT5G60070, TLP-3, PAO2, AT4G29090, CYP76C5, AT2G01610, AT5G61390, KCS1, AT3G55550, AT1G54640, BHLH101, AT2G29780, UGT78D3, AT4G15630, APA1, AT3G46890,
AT1G26400, ACT12, AT4G37710, AT4G23740, ALPHA-SNAP1, AT3G21710, AT4G28890, AT3G05320, ABCB14, AT3G14380, AT3G44840, AT4G24780, AT2G17060, FYPP1, AT2G45720, DGK4, AK3, BBX9, AGAL2, PER64, AT3G19320, AT4G18340, TRM3, AT5G04390, AT5G37710,
AT2G14500, AT1G49560, PLDP2, AT3G47330, CuAO1, AT2G40925, PWD, CHAT, AT2G34890, AT5G55520, HA8, KNAT4, AT1G29080, AT1G32470, AT5G04310, GLR1.1, AT5G02570, PBP1, AT2G38646, AT3G55650, AT5G15110, AT1G70120, CPK18, AT5G60710, AT1G31550,
AT5G26080, AT1G71015, MYB101, AT4G06708, AT4G16745, SHH1, AT5G44310, AT4G24440, AT3G09550, UGT73D1, MIR164a, PUM7, AT5G45275, AT1G23510, GNA1, AT4G28430, AT3G59340, AT5G35960, AT5G51930, AT4G38250, AT5G01225, NAC010, ATL1F, BGLU2, IAA29,
AT1G47530, BHLH100, AT5G52901, AT1G01240, AT4G09130, AT1G06923, AT3G32925, AT4G10660, AT1G28720, AT1G70820, AT4G37530, AT5G26300, RLK1, AT3G56360, eIF6B, AT4G38860, AT5G01320, ABCG35, AT1G22660, AT3G61720, CRK13, MSRB5, AT5G25102, AT2G39850, SK42,
GLP4, NF-YB12, AT4G28800, LCV3, AT3G41761, cdc2cAt, TSD2, AT1G78400, AT4G10510, AT5G64230, UCC2, AT2G40450, YY1, NAC077, SOS2, AT1G43010, ABCB2, CYP96A3, PMDH1, TRXF2, AT3G14205, AT3G12540, AT1G23250, AT3G04150, AT1G26800,
AT5G37210, AT1G18390, AT1G49110, AT3G09850, AT1G48510, TRFL1, LOX2, AT5G60520, AT2G45340, AT1G55030, AT4G33970, G3Pp2, AT3G07230, AT2G16990, GXM2, AT5G46490, PMI1, AT1G56710, AT4G08596, AT3G51325, ABCA5, AT1G53560, GSTF12, AT5G52780, PME61,
AT1G14450, BGLU16, AT3G28510, scpl23, ACS8, AT1G68552, AT4G36988, AT5G62820, WRKY31, AT2G34350, TT4, HSD5, AT1G61460, AT4G18540, AGL23, DML2, AT3G13430, AT1G34050, AT5G61890, AT1G34490, NPY5, WRKY47, sks4, AT3G07570, CPK25,
AT5G55420, DPE1, IDD4, MYB61, AT3G56280, AT4G21437, AT3G49051, AT5G56520, AT1G53010, APX5, AT3G16175, AT5G06520, AT4G09965, AT3G15115, AT5G32072, AT4G10500, AT3G20990, CYP83A1, AT4G28330, ACYB-2, GH9C2, SEOR1, CBL9, AT5G44960, AT1G16770,
CYP79F1, AT5G35610, AT1G30190, AT1G79620, AT1G60590, SNOR105, AT1G26380, AT4G11950, AT3G47180, AGB1, AT1G10610, SEC15A, ABCG17, AT2G43700, AT1G59860, AT5G57770, AT5G19165, PSD2, AT3G16180, ANNAT4, AT5G42490, AT1G34100, MYB79, CRF10, AT2G03500,
CTF2B, AT4G34930, MC5, BEH1, WRKY58, BGLU5, BGLU46, ABCG8, TPS10, PUP6, RALFL19, AT5G49920, SLAH2, OPT5, AT4G05240, ESP, AT5G11730, AT1G16180, AT2G42560, AT5G26114, CMPG1, MRH6, PLDBETA2, RALFL20, AT1G17780,
AT2G19890, AT3G50230, PLL3, LCR15, AT1G65830, AT4G09940, AT2G18193, BGAL14, LBD37, AT3G20200, OFP14, AT5G62970, AT1G18191, GDU4, PHV, AT5G66950, CAB2, AT1G01180, HCHIB, AT2G23755, MGH3, AT4G08160, AT1G33670, AT1G30755, AT4G03200,
RBL4, AT1G48060, AT1G61610, UXS3, AT2G37820, AT1G67000, CHX17, AT1G62310, AT5G28620, MIR406, AT3G45480, AT4G33830, AT3G13404, ABS2, MUM2, AT1G45063, AT1G44160, AT4G01960, AT3G24093, AT5G54375, AT5G44060, AT5G18910, AT3G23870, AT2G35585, GAMMA-VPE,
OTP51, MYB120, AT3G48450, DUF7, AT5G52270, AT2G44670, AT1G10385, CIPK20, GAE6, AT3G49725, AT1G36880, ORP4A, VSR2, HSF4, AT5G48940, AT4G35655, AT4G25070, AT5G31804, AT2G20030, AT3G49440, AIRP2, AT1G50120, AT4G14650, AT5G07980, CYP709B1,
ATCHX13, AT3G41979, MDHAR, ABCG42, AT1G17744, ACHT3, AT4G20040, AT1G02630, AT4G10955, TH8, PGSIP3, AT1G31530, GME, RGP3, AT3G48760, ATBFRUCT1, BOA, iqd2, RING, AT5G48060, ALDH2B4, RBOH F, AT5G57510, AT2G34740, AT2G41780,
AT4G00895, AT3G58310, UGT84A3, AGP41, AT1G22230, PSBR, AT5G61560, KP1, AT1G23150, AT3G12320, NAC036, DAA1, RXF12, AT1G57580, MIR156h, AT3G56880, AT1G03990, AtMYB103, EDA2, SPPL5, MIOX5, AT3G28270, AT5G66070, AT1G60010, AT1G10180,
AT5G48740, ABCB7, DAN1, AT1G57565, AT1G03670, AT1G23030, emb2731, NRPD1A, AT1G09680, NIA1, AT2G43960, AT4G16810, AT4G04972, AT1G30080, PRK, AT4G25090, AT3G42090, AT4G20190, AT4G00236, AT4G18090, OBP4, PnsB5, AT3G63360, DWF4, LEA4-5,
CYP86C3, AT1G55210, AT1G65140, AT1G71000, TBL3, AT5G02180, AT5G61720, RLP40, AT4G39530, RLP36, AT3G62070, AT5G28050, AT3G16850, AT2G17845, AT1G70750, AT1G30710, RR20, AT4G36700, AT4G19820, PMAT1, AL7, AT3G18860, AT3G13700, PP2-B5, AT1G19390,
MPK15, RLP20, AT4G19633, AT5G25560, AT3G09830, AT2G25605, NPQ4, FLS5, AT4G26400, DOF1, AT3G17152, AT5G64250, AT2G06060, RKD4, AT2G36916, AT1G11860, NHL25, OFP2, AT5G18407, AT5G40590, AT3G02340, MAM1, WNK9, AT1G28020, EMB2729,
PPC4, AT1G10400, AT3G11300, ASL1, AT4G37850, AT3G51870, AT5G43535, AAP3, HHP1, AT5G51260, AT2G41415, CYP71B27, AT4G18425, CASP2, RGL3, AT3G02100, AT3G17520, AT2G39855, AT4G09090, AT1G04350, AT4G31470, RH8, AT5G22470, AT1G27260, AT2G26100,
PHB5, AT2G17010, AT1G15560, AT1G48405, AT3G02590, AT3G44005, AT4G07950, FRO3, PRA8, C2, AT3G14480, ERD3, FUS3, AT3G22133, AT2G01554, ALDH3H1, AT5G28690, AT5G38310, AT5G60080, AT3G56350, AT5G49120, AT5G44550, SULTR1;2, HVA22B, PIN8,
AT5G05025, AT2G19410, AT1G23149, AT1G69630, VSP1, AT1G75460, AT3G20980, AT5G60010, GER1, AT3G07250, AT1G55770, AT1G49470, AT5G24430, sks16, AT5G44820, AT3G23175, AT5G06330, ABCC14, RHS18, CHX10, AT1G48870, AT1G35170, AT5G09770, AT3G10585, COBL10,
RPS4, AT5G53490, AT2G33160, AT2G36650, ABCI9, ATXR6, AT1G33440, KLCR1, AT3G11773, AT2G38790, AT5G44680, AT1G34545, AT5G56369, SBE2.2, AT3G21320, AT4G27052, AT3G07280, RNS1, AT2G29220, AT1G69730, AT2G34330, AT2G27270, AT5G48690, ARO1, RLP21,
AT1G68270, AT1G34530, UGT75B2, AT3G20360, ABCI16, AT1G56040, AT1G35143, AT1G62520, BGL2, AT5G57080, NAC052, IDL3, AT3G25610, AT4G18630, SYTD, AT3G21680, AT2G41150, PLP4, AT2G26240, AT2G47550, AT1G58122, AT2G42860, AT1G65875, FBD1, AT3G51220,
AT5G49770, AT2G24550, SRP2, ILL5, KOR2, AT2G13116, AT5G57730, CNGC8, AT4G12160, AT1G72420, AT3G62529, APO1, GGP3, JP630, AMT1;4, AT2G03850, TPS21, STN7, AT1G49960, AT3G54390, MYB83, scpl18, DAZ2, AT4G22030, AT3G26782,
AT1G06340, AT3G15040, CSLG1, AT2G42350, AT1G13520, CHX11, UGT71B8, AT1G64020, AT1G70200
